Organism: Canis lupus familiaris
Source: Gene Ontology annotations
Aspect: biological process
Evidence codes: IEA electronic annotation

Genes annotated directly (1):
- JAG2 (jagged canonical Notch ligand 2): involved in, IEA

Further genes annotated to more specific terms (7):
AIRE, CCR7, CD3D, CD3E, CD3G, GLI3, ZAP70

GO term: thymic T cell selection
The process of T cell selection that occurs in the thymus.
Identifier: GO:0045061
Synonyms: thymic T lymphocyte selection; thymic T-cell selection; thymic T-lymphocyte selection
Parent terms: is a T cell selection; part of T cell differentiation in thymus
Child terms with annotated genes: positive thymic T cell selection (4); negative thymic T cell selection (3)
